Organism: Homo sapiens
Source: ChEA3 tissue library, retina
Content: genes co-expressed with the factor in samples of this tissue

Co-expressed genes (300):
PI4KAP2, EIF3L, RTL6, TRO, RPS11, POLDIP3, GPR173, HDAC6, RTL5, MAGED4, HSBP1, MAGED4B, NIPSNAP1, CHKB, IFT27, SMARCB1, RNF5, PJA1, RPL10, NCOA5, MAGED2, ING4, PCED1A, ZCCHC3, ZNF627,
LPAR2, ZNF211, TM6SF2, GSTA4, WDR6, SLC7A10, UBE2E3, SLC25A29, ZMYM3, SALL2, ZNF32, DGCR8, CSNK1E, RRAGB, PLCG1, EDC3, ZNF671, PIGU, RAB33A, PIP4K2B, TSPYL3, CACNG4, SHLD1, CFDP1, DLG3,
TSPYL4, MARCKSL1, STRADA, TMEM198B, VSIG10L, CERK, VANGL2, MT-CO3, CES5AP1, PDIA2, SEMA4G, APEX1, IFT52, SEPTIN5, TMSB15B, TMEM121B, VPS52, CIB2, CPXM1, USP21, ZNF133, SNN, EFNB3, NYNRIN, SHD,
MED24, BLCAP, RBM4, ZNF606, SNCA, IPO5P1, TMEM254, RP11-572P18.1, BCRP3, LRRC75B, CDK3, VDAC3, DCAF7, SEPTIN3, RBP1, SBK1, RNF44, ZNF304, PTOV1, H3P6, ARMCX1, SULT1A3, TEX14BP, GDPD2, DNALI1,
H3P16, ARHGAP33, GABARAP, CLEC18B, MAU2, TMEM35A, FAM32A, RP11-79D8.2, TMSB15A, CLEC18A, NALF2, ZNF821, SMARCD3, EPX, UBTF, NINL, RSPH14, RBM4B, CDK5RAP3, SUGP2, PRRT2, DTX3, PBX2, THRA, ATP5PO,
NUDT11, RP5-981L23.2, SEZ6L, ATAT1, RPL39, NCAN, YPEL1, ZSWIM3, DNMT3B, ADAM11, GID8, CASC3, DENND6B, MKS1, MACROH2A2, PAGR1, ATXN10, KAT14, NNAT, RALGDS, NOVA2, GSPT2, GDAP1L1, ZCCHC12, C19orf12,
MAGEH1, RBMX, PNMA1, LYSMD4, ZNF134, SMARCE1, NECAB2, CTPS2, POU2F2, FXYD6, CENPVL1, RP11-141O19.1, RND2, ELAVL3, GPRASP2, MUM1, WASH6P, GPCPD1, EBF4, ALPK3, KLF13, SIX3, KIF21B, CTNND2, ISLR2,
SLC7A3, STMN4, SYNGAP1, NKIRAS2, CTD-2207O23.12, HIC2, CDH20, ZIK1, CRABP1, FBN3, SREBF2, DYNLT1, PHC1, KCNQ2, POMT2, GDI1, KCNE5, CTD-2369P2.12, VSTM2L, AC006116.22, PREX1, TUBA1A, PRMT2, UBE2R2, BCL9,
ZNF711, RPS4X, MATCAP1, ZNF416, SMARCD1, GPX7, AAAS, ATP5MC2, TMEM185A, KCTD15, RP4-669P10.19, ULK2, RPS27, HNRNPA1, CELF5, IL11RA, RPL37A, VPS16, TSNAXIP1, EFS, ZBTB5, FUZ, CENPV, CPT1C, ZNF337,
MEX3A, HMGB3, FXYD7, RP11-364B14.3, CXCR4, ZNF512, ESD, CA14, SPIN3, PPIL2, GGT7, NLGN3, CCDC188, OLIG2, ABCD4, SLC35E2B, ANAPC13, ERVK3-1, ARK2C, CETN2, ACTR10, PIANP, CTD-3018O17.5, HTATSF1, NXF4,
ZNF222, CIMIP1, H2BW2, ANP32A, CACNG1, LSM14B, CCDC97, NUS1P2, MAPT, MSL1, C14orf132, ADNP, RP11-2C24.9, EWSR1, RNF130, STMN2, CHRNA3, GAP43, ZNF763, ZNF446, MPPED1, IST1, SHISA7, AARSD1, GEMIN8,
MAGEE2, LUC7L, H1-0, COPZ1, IFT122, ZNF521, PAK5, ZFP90, TEKT1, PWWP3B, TSPAN6, METTL9, RPS3A, WDR82, RNF167, RPL36A, ARMCX6, PI4KAP1, CSRNP2, AMER1, CTB-167G5.7, ZNF804A, MTMR4, ELP5, ZDHHC8BP

Transcription factor: PATZ1 (POZ/BTB and AT hook containing zinc finger 1)
